NFXL1 (nuclear transcription factor, X-box binding like 1)
Homo sapiens, GTRD 20.06

Method: at least one ChIP-seq meta-cluster of the factor in the promoter, -1000 to +100 bp from the transcription start site

Bound genes (523):
7SK ABCA3 ABCB9 AC003965.2 AC004825.2 AC005256.1 AC007834.1 AC008655.1 AC018695.6 AC026124.2 AC078909.1 AC084018.2 AC092171.4 AC092720.1 AC108472.1 AC113331.1 AC121338.2 AC130456.1 AC136431.1 AC142472.1 AC243830.2 ACSF3 ACTN2 ACTN3 ACTN4
ACVR1 ADAMTS3 ADAMTSL5 ADCK5 ADCY4 ADGRG1 AHDC1 AHNAK AKNA AKT1S1 AL035691.1 AL049840.4 AL136131.2 AL589739.1 ALDOA ALKBH2 ALMS1 ANGPTL6 AP001363.2 AP001453.2 AP1S3 APBB2 APOBEC3G APRT ARHGAP5
ARHGAP6 ARHGEF1 ARID1B ARRDC2 ARSA ATP4A ATP8B3 ATXN1 ATXN10 ATXN7L1 AUTS2 BAIAP2 BAIAP2L1 BCL3 BPTF BRD2 BRD3OS BRD7 BRIP1 BTN2A3P BX322234.2 C11orf68 C6orf120 CA11 CACNB3
CAMK2N1 CAPN12 CAPS2 CASC2 CCDC136 CCDC85C CCND2 CD99L2 CDHR3 CDK13 CDK18 CDK5RAP2 CDYL CDYL-AS1 CEACAM16-AS1 CEACAM21 CHCHD6 CHD9NB CHST12 CMBL COASY COL6A1 CORO1A COTL1 CPAP
CPT1C CRYAB CSK DBN1 DBP DCHS2 DCUN1D4 DEDD DEPDC5 DLG4 DLGAP4 DLL1 DNAI4 DNM1 DNMT3B DOCK7 DOCK7-DT DOK4 DRAM1 DRAP1 DRC10 DTX1 DUSP16 EBI3 ECD
EFHB EGFL7 EML2 ENSG00000122043 ENSG00000148362 ENSG00000205534 ENSG00000217801 ENSG00000224535 ENSG00000226067 ENSG00000228450 ENSG00000229931 ENSG00000230899 ENSG00000232104 ENSG00000235189 ENSG00000235415 ENSG00000237419 ENSG00000237980 ENSG00000241462 ENSG00000245322 ENSG00000253320 ENSG00000253633 ENSG00000254140 ENSG00000255730 ENSG00000258101 ENSG00000259826
ENSG00000262495 ENSG00000267148 ENSG00000267678 ENSG00000267952 ENSG00000269961 ENSG00000270419 ENSG00000273472 ENSG00000274020 ENSG00000274265 ENSG00000275785 ENSG00000276304 ENSG00000276919 ENSG00000280417 ENSG00000282024 ENSG00000282988 ENSG00000283219 EOLA2-DT EPB41L1 ERBIN EREG ERICH6-AS1 ETS2 ETV3 EXPH5 FAM120B
FAM13A FAM53A FBRS FBXL19 FBXL19-AS1 FBXO41 FCHO1 FGFR4 FGGY FIBCD1 FKBP4 FOS FOSL2 FOXP4 FOXP4-AS1 FOXS1 FRY GABBR1 GAD1 GART GDF11 GET4 GFI1B GFY GGT1
GKAP1 GLI3 GLIPR1L2 GMFG GNAQ GNL3L GRAMD1A GREB1 GRIK5 GTPBP2 H1-0 H1-10 H1-2 H1-3 H1-4 H1-5 H2AC11 H2AC12 H2AC13 H2AC17 H2AC7 H2AC8 H2AZ1 H2BC11 H2BC12
H2BC13 H2BC17 H2BC5 H2BC7 H2BC8 H3-3A H3C12 H4C2 H4C3 HAUS7 HDAC11 HDAC11-AS1 HDDC2 HDGF HEXIM1 HGSNAT HIVEP2 HOMER1 HSD17B14 IFI30 IGF2BP3 IGLV6-57 IL21R INTS1 INTS3
IQANK1 IQSEC2 IQUB IREB2 IRF2 IRF2-DT IRF2BP1 IRX5 ISL2 ITGB7 KANTR KDM2B KLHL22 KMT2B KPNB1 KRT10 KSR1 LARP1 LARP1B LCN8 LCNL1 LHX2 LHX6 LINC00877 LINC01089
LINC01270 LINC02356 LINC02363 LINC02953 LINGO1 LLGL2 LMO4 LOC105373411 LOC107985020 LOC115308161 LOC124904535 LOC124904701 LRRC37B LRRC4B LYPD5 LZTS3 MAD2L1BP MAGEA8 MAML3 MAN1A2 MAN1C1 MAP3K11 MAP3K8 MARK4 MAST1
MATN4 MBD1 MEF2C MEF2C-AS1 MEG3 MEIS2 METAP1 MEX3C MIA3 MICAL3 MIR3143 MIR4530 MIR4632 MIR4710 MIR4767 MIR5093 MRC2 MRPL55 MSMP MTFMT MYO18A NAE1 NCK2 NCLN NCOA2
NCOA7 NDRG2 NEXMIF NFIC NFIX NHLRC4 NIPAL2 NOX5 NR2F2 NR4A2 NRSN2 NRSN2-AS1 NSG2 NUP155 OBSCN P2RY6 P4HB PABIR2 PABIR3 PALS2 PARAIL PBX2 PCBP1-AS1 PCGF3 PCNX1
PDE2A PDE8A PDXK PEAR1 PHF21A PHF23 PHLDB1 PHYHIP PIGQ PIP4P2 PISRT1 PLEKHA4 PLIN5 PLK5 PNPLA6 POGK POMGNT1 POU3F2 PPDPF PPP1R14C PPP1R18 PROSER2-AS1 PRR5 PRSS22 PRSS33
PRSS8 PTPN4 PXK QKI R3HDM4 RAB11FIP2 RALA RAP1A RAPGEFL1 RARA RASAL1 RB1 RB1-DT RCAN3 RCN2 RCSD1 RDH10-AS1 RER1 RGS10 RGS9 RHOC RHOF RNPEP RPH3A RPL5P24
RPS18 RSRC1 RTN4R SACK1D SAE1 SAFB SALL2 SAMD4A SAXO5 SCMH1 SCMH1-DT SCN1B SCYL1 SEMA4B SEPTIN8 SEPTIN9 SERPINH1 SETD1B SFMBT1 SFXN2 SHISA5 SHOX2 SLC12A4 SLC12A5-AS1 SLC16A3
SLC22A23 SLC25A42 SLC25A6 SLC27A1 SLC29A4 SLC2A1 SLC2A1-DT SLC38A10 SLC38A5 SLC39A13 SMG1 SMPD4 SNCA SNUPN SON SOWAHD SP3 SPACA6 SPACA6-AS1 SPATA13 SPATA2 SPINT1 SPINT1-AS1 SPRY3 SRC
SRRM2 SRRM2-AS1 STC2 STX16 STX16-NPEPL1 SUCLG2 SUCLG2-DT SULF2 SYNCRIP SYNJ2 TBC1D1 TBC1D9 TCF7L2 TFAP2A TFDP1 TFE3 THSD4 TIAL1 TKT TLE2 TMCC3 TMEM119 TMEM132B TMEM132D-AS1 TMEM164
TMEM63B TMEM91 TNFRSF1B TNRC18 TRAPPC9 TREX2 TRGV2 TRGV3 TRGV4 TRGV5 TRGV7 TRIM21 TRIM41 TSC22D4 TSPAN32 TTC39C TTYH3 TUBA1C TYROBP UBE2L5 UBE2M UNC13A UPP2 USP25 VGLL4
VILL VSTM2L VWA8-AS1 WDR27 WHRN WWC1 WWC3 Y_RNA ZC3H4 ZCCHC24 ZDHHC24 ZFAND3 ZFAND3-DT ZFHX2 ZMYND11 ZNF148 ZNF217 ZNF467 ZNF574 ZNF71 ZNF892 ZSCAN5A ZSCAN5A-AS1
